PD217101
Homo sapiens, Probes & Drugs

Targets (4):
- CHRNB2 (cholinergic receptor nicotinic beta 2 subunit): cellular pActivity 5.02
- CHRNB4 (cholinergic receptor nicotinic beta 4 subunit): cellular pActivity 4.79
- CHRNA4 (cholinergic receptor nicotinic alpha 4 subunit): cellular pActivity 5.02
- CHRNA3 (cholinergic receptor nicotinic alpha 3 subunit): cellular pActivity 4.79
